Organism: Homo sapiens
Source: miEAA, miRPathDB GO Cellular component mature

microRNAs (2):
- hsa-miR-7852-3p
- hsa-miR-590-3p

microRNA set: insulin-responsive compartment
